Organism: Homo sapiens
Source: HGNC gene groups

Members (2):
- ADIPOR1 (adiponectin receptor 1)
- ADIPOR2 (adiponectin receptor 2)

Gene group: Adiponectin receptors (ADIPOR)
Similar to G protein-coupled receptors (GPCRs), ADIPOR1 also possesses 7 transmembrane domains. However ADIPOR1 is orientated oppositely to GPCRs in the membrane (i.e., cytoplasmic N-terminus, extracellular C-terminus) and does not associate with G proteins.
Identifier: HGNC group 293
